Organism: Drosophila melanogaster
Source: Alliance of Genome Resources curated wild-type expression

Genes expressed here (5):
- Con (Connectin): (embryonic stage, transcript expression) PMID:1505024; (embryonic stage, protein expression) PMID:1505024
- mtSSB (mitochondrial single stranded DNA-binding protein): (larval stage, immunohistochemistry) PMID:1460464
- ap (apterous): (embryonic stage, in situ reporter) PMID:1524829
- htl (heartless): (embryonic stage 13, RNA in situ) PMID:8330538
- drl (derailed): (embryonic stage 14, immunohistochemistry) PMID:8787750; (embryonic stage 14, RNA in situ) PMID:8787750; 6 more

Structure: muscle cell of abdominal 7 lateral transverse muscle 2
Any muscle cell (FBbt:00005074) that is part of some abdominal 7 lateral transverse muscle 2 (FBbt:00058748).
Identifier: FBbt:00000947
Synonyms: A7 LT2 cell
Parent terms: is a muscle cell of A1-7 lateral transverse muscle 2; is a abdominal 7 lateral transverse muscle cell; part of abdominal 7 lateral transverse muscle 2
